cannabis abuse
Homo sapiens, Alliance of Genome Resources disease annotations

A substance abuse that involves the recurring use of cannabis despite negative consequences.

Identifier: DOID:9505
Synonyms: cannabis related disorder; cannabis use disorder; hashish abuse; marihuana abuse; marijuana abuse
Parent terms: is a substance abuse
Evidence codes: IAGP association of genotype and phenotype; IDA direct assay; IEA electronic annotation; IEP expression pattern

Associated genes (11):
- NRG1 (neuregulin 1): marker, IEP PMID:30799217
- NTRK2 (neurotrophic receptor tyrosine kinase 2): marker via orthology, IEA based on Ntrk2 (Rno)
- NGF (nerve growth factor): marker, IEP PMID:18774699
- DRD4 (dopamine receptor D4): implicated, IAGP PMID:33544778
- GRIA2 (glutamate ionotropic receptor AMPA type subunit 2): implicated via orthology, IEA based on Gria2 (Rno)
- TRPV1 (transient receptor potential cation channel subfamily V member 1): implicated, IAGP PMID:34227878
- GRIN2B (glutamate ionotropic receptor NMDA type subunit 2B): implicated via orthology, IEA based on Grin2b (Rno)
- CNR1 (cannabinoid receptor 1): implicated via orthology, IEA based on Cnr1 (Rno)
- BCHE (butyrylcholinesterase): marker, IEP PMID:30707402
- BDNF (brain derived neurotrophic factor): marker via orthology, IEA based on Bdnf (Rno)
- COMT (catechol-O-methyltransferase): implicated, IDA PMID:33781176; IAGP PMID:19259017; IAGP PMID:30790675

Shown not to apply (1):
- TRPV1 : not implicated, IAGP PMID:34227878
